# Van Esch-O'Driscoll syndrome

Organism: Rattus norvegicus
Source: Alliance of Genome Resources disease annotations
Evidence codes: IEA electronic annotation

A syndromic X-linked intellectual disability characterized by variable degrees of intellectual disability, moderate to severe short stature, microcephaly, hypogonadism, and variable congenital malformations that has material basis in hemizygous mutation in the POLA1 gene on chromosome Xp22.1-p21.3.

Associated genes (1):
- Pola1 (DNA polymerase alpha 1, catalytic subunit): implicated via orthology, IEA based on POLA1 (Hsa)

Identifier: DOID:0111840
Synonyms: MENTAL RETARDATION, X-LINKED, SYNDROMIC, VAN ESCH-O'DRISCOLL TYPE; MRXSVEOD; VEODS; X-LINKED INTELLECTUAL DISABILITY, VAN ESCH TYPE
Parent terms: is a syndromic X-linked intellectual disability; is a X-linked recessive disease
